# inner mitochondrial membrane protein complex

Organism: Danio rerio
Source: Gene Ontology annotations
Aspect: cellular component
Evidence codes: ISS sequence or structural similarity

Any protein complex that is part of the inner mitochondrial membrane.

Genes annotated directly (1):
- dnajc19 (DnaJ heat shock protein family (Hsp40) member C19): part of, ISS

Further genes annotated to more specific terms (26):
afg3l1, agk, apooa, chchd3a, chchd3b, chchd6a, chchd6b, dnajc15, grpel2, immp2l, mcu, micos13, micu1, micu2, pam16, romo1, smdt1a, smdt1b, spg7, timm10, timm10b, timm17b, timm21, timm22, timm23a,
timm50

Identifier: GO:0098800
Parent terms: is a membrane protein complex; is a mitochondrial protein-containing complex; part of mitochondrial inner membrane
Child terms with annotated genes: PAM complex, Tim23 associated import motor (4); TIM23 mitochondrial import inner membrane translocase complex (9); m-AAA complex (2); mitochondrial inner membrane peptidase complex (1); TIM22 mitochondrial import inner membrane insertion complex (4); MICOS complex (6); uniplex complex (5)
